Organism: Macaca mulatta
Source: Gene Ontology annotations
Aspect: biological process
Evidence codes: IBA biological aspect of ancestor; IEA electronic annotation

Genes annotated directly (3):
- F7EHY7: involved in, IBA
- POMP: involved in, IEA; IBA
- PSMG2: involved in, IBA

Genes annotated directly: involved in, IEA (7):
ECPAS, PSMG4, PSMG1, SEM1, PSMD11, PSMD5, PSMG3

Further genes annotated to more specific terms (2):
PSMD10, PSMD9

GO term: proteasome assembly
The aggregation, arrangement and bonding together of a mature, active proteasome complex.
Identifier: GO:0043248
Synonyms: proteasome complex assembly; proteasome maturation
Parent terms: is a protein-containing complex assembly
Child terms with annotated genes: proteasome regulatory particle assembly (3); proteasome core complex assembly (1)
